Organism: Bos taurus
Source: Gene Ontology annotations
Aspect: biological process
Evidence codes: IEA electronic annotation

Genes annotated directly (1):
- TAPBP (TAP binding protein): involved in, IEA

GO term: MHC class Ib protein complex assembly
The aggregation, arrangement and bonding together of a set of components to form an MHC class Ib protein complex. Class Ib here refers to non-classical class I molecules.
Identifier: GO:0002398
Parent terms: is a MHC protein complex assembly
